2',3'-cyclic-nucleotide 3'-phosphodiesterase activity
Rattus norvegicus, Gene Ontology annotations

Catalysis of the reaction: nucleoside 2',3'-cyclic phosphate + H2O = nucleoside 2'-phosphate.

Identifier: GO:0004113
Synonyms: 2',3'-cyclic nucleotide 3'-phosphodiesterase activity
Parent terms: is a cyclic-nucleotide phosphodiesterase activity
Aspect: molecular function
Evidence codes: IBA biological aspect of ancestor; IDA direct assay; IEA electronic annotation; ISO sequence orthology; ISS sequence or structural similarity; TAS traceable author statement

Genes annotated directly (1):
- Cnp (2',3'-cyclic nucleotide 3' phosphodiesterase): enables, TAS PMID:11842207; IDA PMID:19357238; IDA (occurs in mitochondrion; has input 2',3'-cyclic GMP(1-); has output guanosine 2'-monophosphate(2-)) PMID:34330062; IEA; 3 more
